Organism: Saccharomyces cerevisiae S288C
Source: Gene Ontology annotations
Aspect: cellular component
Evidence codes: IBA biological aspect of ancestor; IEA electronic annotation; IPI physical interaction

Genes annotated directly (5):
- TOR2 (phosphatidylinositol kinase-related protein kinase TOR2): part of, IPI with KOG1, LST8 PMID:12408816; IEA
- TOR1 (phosphatidylinositol kinase-related protein kinase TOR1): part of, IPI with KOG1, LST8 PMID:12408816; IPI PMID:14736892; IEA
- LST8 (TOR complex subunit LST8): part of, IPI with TOR2, TOR1 PMID:12408816; IPI PMID:14736892; IEA; IBA
- KOG1: part of, IPI with TOR2, TOR1 PMID:12408816; IPI PMID:14736892; IEA; IBA
- TCO89 (Tco89p): part of, IPI PMID:14736892; IPI with TOR1 PMID:14736892; IEA; IBA

GO term: TORC1 complex
A protein complex that contains at least TOR (target of rapamycin) and Raptor (regulatory-associated protein of TOR), or orthologs of, in complex with other signaling components. Mediates the phosphorylation and activation of S6K. In Saccharomyces, the complex contains Kog1p, Lst8p, Tco89p, and either Tor1p or Tor2p.
Identifier: GO:0031931
Synonyms: nutrient sensitive complex; rapamycin and nutrient-sensitive TOR complex; TOR complex 1; TORC 1 complex; TORC1
Parent terms: is a TOR complex
